# PMC3369932-pgen.1002751.s026.pdf-11-SMAD5 SMAD5

Organism: Homo sapiens
Source: Enrichr library Rummagene transcription factors
Set type: gene sets mined from supplementary tables of open-access papers
Resource: https://rummagene.com/

Genes (24):
- ARHGDIA (Rho GDP dissociation inhibitor alpha)
- ATAD2B (ATPase family AAA domain containing 2B)
- CSGALNACT2 (chondroitin sulfate N-acetylgalactosaminyltransferase 2)
- DOCK9 (dedicator of cytokinesis 9)
- FAM171B (family with sequence similarity 171 member B)
- FRYL (FRY like transcription coactivator)
- GATAD1 (GATA zinc finger domain containing 1)
- HACD3 (3-hydroxyacyl-CoA dehydratase 3)
- HECTD1 (HECT domain E3 ubiquitin protein ligase 1)
- HIPK2 (homeodomain interacting protein kinase 2)
- HNRNPD (heterogeneous nuclear ribonucleoprotein D)
- IL1R1 (interleukin 1 receptor type 1)
- MATR3 (matrin 3)
- NFIX (nuclear factor I X)
- P4HB (prolyl 4-hydroxylase subunit beta)
- PPTC7 (protein phosphatase targeting COQ7)
- RABL6 (RAB, member RAS oncogene family like 6)
- RHOBTB3 (Rho related BTB domain containing 3)
- SLC16A7 (solute carrier family 16 member 7)
- SPAG9 (sperm associated antigen 9)
- SUPT6H (SPT6 homolog, histone chaperone and transcription elongation factor)
- SYNE2 (spectrin repeat containing nuclear envelope protein 2)
- USP34 (ubiquitin specific peptidase 34)
- ZNF22 (zinc finger protein 22)

Study: PMC3369932
